microRNA set: GJB2
Species: Homo sapiens
Database: miEAA, miRTarBase mature

microRNAs (7):
hsa-miR-4524b-3p, hsa-miR-1245b-5p, hsa-miR-5704, hsa-miR-193b-3p, hsa-miR-1295a, hsa-miR-3142, hsa-miR-335-5p
